Organism: Homo sapiens
Source: Enrichr library Descartes Cell Types and Tissue 2021
Set type: marker genes of a cell type
Resource: https://descartes.brotmanbaty.org/bbi/human-gene-expression-during-development/

Genes (90):
- ADGRE2 (adhesion G protein-coupled receptor E2)
- ADAP2 (ArfGAP with dual PH domains 2)
- HLA-DRB6 (major histocompatibility complex, class II, DR beta 6 (pseudogene))
- CD74 (CD74 molecule)
- HLA-DQB1 (major histocompatibility complex, class II, DQ beta 1)
- ITGAX (integrin subunit alpha X)
- FLT3 (fms related receptor tyrosine kinase 3)
- TBXAS1 (thromboxane A synthase 1)
- GCA (grancalcin)
- CD300A (CD300a molecule)
- MNMIP1 (manchette microtubule inner protein 1)
- CPVL (carboxypeptidase vitellogenic like)
- IGSF6 (immunoglobulin superfamily member 6)
- HLA-DRB5 (major histocompatibility complex, class II, DR beta 5)
- ATP8B4 (ATPase phospholipid transporting 8B4 (putative))
- PTAFR (platelet activating factor receptor)
- PLEK (pleckstrin)
- ZNF749 (zinc finger protein 749)
- MS4A4E (membrane spanning 4-domains A4E)
- WDFY4 (WDFY family member 4)
- SUV39H2 (SUV39H2 histone lysine methyltransferase)
- HLA-DPB1 (major histocompatibility complex, class II, DP beta 1)
- IDO2 (indoleamine 2,3-dioxygenase 2)
- PLAUR (plasminogen activator, urokinase receptor)
- CD4 (CD4 molecule)
- CSF3R (colony stimulating factor 3 receptor)
- IDO1 (indoleamine 2,3-dioxygenase 1)
- TNFRSF1B (TNF receptor superfamily member 1B)
- LY86 (lymphocyte antigen 86)
- RPS12P26 (ribosomal protein S12 pseudogene 26)
- WBP1 (WW domain binding protein 1)
- MPEG1 (macrophage expressed 1)
- CSF2RA (colony stimulating factor 2 receptor subunit alpha)
- NFAM1 (NFAT activating protein with ITAM motif 1)
- HLA-DMB (major histocompatibility complex, class II, DM beta)
- C1QC (complement C1q C chain)
- FCER1G (Fc epsilon receptor Ig)
- S100A8 (S100 calcium binding protein A8)
- CD86 (CD86 molecule)
- JAML (junction adhesion molecule like)
- LDHAL6A (lactate dehydrogenase A like 6A)
- URB1-DT (URB1 divergent transcript)
- TRPM2 (transient receptor potential cation channel subfamily M member 2)
- IFI30 (IFI30 lysosomal thiol reductase)
- MS4A7 (membrane spanning 4-domains A7)
- CIITA (class II major histocompatibility complex transactivator)
- NCF2 (neutrophil cytosolic factor 2)
- RUBCNL (rubicon like autophagy enhancer)
- IRF8 (interferon regulatory factor 8)
- HACD4 (3-hydroxyacyl-CoA dehydratase 4)
- CST3 (cystatin C)
- RPS3P6 (ribosomal protein S3 pseudogene 6)
- CLEC7A (C-type lectin domain containing 7A)
- NR4A3 (nuclear receptor subfamily 4 group A member 3)
- NAPSB (napsin B aspartic peptidase (pseudogene))
- HCK (HCK proto-oncogene, Src family tyrosine kinase)
- MYO1F (myosin IF)
- DNASE1L3 (deoxyribonuclease 1L3)
- ALOX5 (arachidonate 5-lipoxygenase)
- HLA-DQA1 (major histocompatibility complex, class II, DQ alpha 1)
- PLD4 (phospholipase D family member 4)
- HLA-DRA (major histocompatibility complex, class II, DR alpha)
- THEMIS2 (thymocyte selection associated family member 2)
- LINC00996 (long independently transcribed non-coding RNA 996)
- MMP9 (matrix metallopeptidase 9)
- ZNF624 (zinc finger protein 624)
- HLA-DPA1 (major histocompatibility complex, class II, DP alpha 1)
- IL1B (interleukin 1 beta)
- PIK3AP1 (phosphoinositide-3-kinase adaptor protein 1)
- CLEC4A (C-type lectin domain family 4 member A)
- CD163L1 (CD163 molecule like 1)
- HLA-DMA (major histocompatibility complex, class II, DM alpha)
- CD14 (CD14 molecule)
- C1QB (complement C1q B chain)
- LTV1 (LTV1 ribosome biogenesis factor)
- SLC24A4 (solute carrier family 24 member 4)
- TYROBP (transmembrane immune signaling adaptor TYROBP)
- RILPL2 (Rab interacting lysosomal protein like 2)
- MERTK (MER proto-oncogene, tyrosine kinase)
- FGD2 (FYVE, RhoGEF and PH domain containing 2)
- C1QA (complement C1q A chain)
- LOXL3 (lysyl oxidase like 3)
- CCDC26 (CCDC26 long non-coding RNA)
- SPI1 (Spi-1 proto-oncogene)
- ZNF468 (zinc finger protein 468)
- MS4A6A (membrane spanning 4-domains A6A)
- CD83 (CD83 molecule)
- CD84 (CD84 molecule)
- CYBB (cytochrome b-245 beta chain)
- HLA-DRB1 (major histocompatibility complex, class II, DR beta 1)

Gene list: Myeloid cells in Stomach
